mitochondrial mRNA processing
Rattus norvegicus, Gene Ontology annotations

Steps involved in processing precursor RNAs arising from transcription of operons in the mitochondrial genome into mature mRNAs.

Identifier: GO:0090615
Parent terms: is a mitochondrial RNA metabolic process; is a mitochondrial RNA processing; is a mRNA processing
Child terms with annotated genes: mitochondrial mRNA 3'-end processing (2)
Aspect: biological process
Evidence codes: IEA electronic annotation; ISO sequence orthology; ISS sequence or structural similarity

Genes annotated directly (1):
- Tbrg4 (transforming growth factor beta regulator 4): involved in, ISS; IEA; ISO

Further genes annotated to more specific terms (2):
- Angel2 (angel homolog 2)
- Angel1 (angel homolog 1)
